Transcription factor: KLF5 (KLF transcription factor 5)
Species: Homo sapiens
Database: ChEA3 tissue library, breast
Content: genes co-expressed with the factor in samples of this tissue

Co-expressed genes (300):
PERP, SERPINB5, BNC1, NDFIP2, C1orf116, DSG3, GPR87, IRF6, HOXA1, TP63, SERPINB8, SLC16A1, PPP1R14C, RNASE7, FLRT3, MPZL2, DSC3, GJB5, TES, COL4A6, CD109, PKP2, PNLIPRP3, C1orf74, LAMB3,
SLC6A15, CDH3, NIPAL1, EOGT, RTTN, COL17A1, TRIM29, TGFA, ANXA8, KRT6A, EFNB2, RAET1G, FERMT1, HSPA4L, IL20RB, ADGRF4, MICALL1, ELOVL4, ADGRA3, ANXA8L1, FAT2, DSG2, ANXA3, RAB38, DUSP7,
SOX15, EFNB1, C22orf23, ITGA6, MET, LAMC2, THSD1, P3H2, TSLP, ZBED2, SERPINB13, AREG, PLA2G4A, KRT5, EXT2, TNS4, LUZP1, SLC2A9, HNRNPA1P33, F3, MYO1E, ITGB4, CTSV, JAG1, NLRP3P1,
CLCA2, GALNT3, GSTP1, NIPAL4, HAS3, CLIP4, LIMA1, PTPN13, ARHGEF4, PGLYRP3, RNF217, MOB3B, KDSR, LAMA3, SLC6A11, NAB1, SDC1, KRT16, KRT17, CLCA4, NSG1, FMNL2, GNAI1, B3GNT5, NECTIN1,
DSC2, EXOC6B, ITGB6, GJB2, CERS3, RNF145, CDH13, TNFRSF10D, CARD18, LPCAT2, DSE, TMEM117, MSMO1, TMBIM1, SOWAHC, GOPC, SLC18B1, VPS4B, TLCD3A, AVPI1, HTR7, IFFO2, KCTD1, SLC20A2, ATP10D,
LIPK, RRAS2, CSTA, CAMSAP2, HMGCR, CTSC, MICAL2, SLC39A10, ABLIM1, TLL1, AJUBA, TM7SF3, SLC22A15, CCNA1, DCBLD1, RIPK4, LIMK2, ATP1B3, CPA4, MMP28, EPGN, PKP1, RAB7B, DUOX1, FGFBP1,
CWH43, PRNP, GLS, IL1RAP, FZD6, CYP39A1, AMOTL1, UGP2, KCTD11, PHLDB2, TINAGL1, ITGAV, MMP10, LGALS7, HEPHL1, TNFRSF10A, AHNAK2, CAST, IVL, ZNF770, CHST3, SLC35F3, GM2A, SCPEP1, LIPG,
ENTPD7, C6orf15, FAM110C, PPP4R1, GLIPR1, PTPRZ1, SLC30A1, NFE2L2, MCC, FAT1, DSP, SLC35D1, PITPNM3, PTGFRN, TENM2, GALNT18, LIG4, TNFRSF21, CD59, IGFL3, ATP2C1, SGMS2, MPZL1, NETO2, SLC2A1,
PLEK2, CALML3, LPAR3, CAB39, ENTPD3, LRAT, RASSF10, HMGB3P8, LAD1, CLSTN1, ARSI, KRT6B, PTGS2, TNFAIP1, XPR1, IFNGR1, RASSF9, TNFRSF10B, ADTRP, UBA6, HES2, PLS3, RAET1L, SEPTIN10, ALS2CL,
TMX3, TUSC3, SLC49A4, RGS20, IRX4, KRT6C, FAM135A, ITGA2, CNTN3, TMEM154, IL1A, TMEM237, SFN, MYO1B, DGKA, DUOXA1, IL36R, CDHR1, SLC27A6, APP, SLC31A2, ROS1, CCDC8, ARRDC4, BICD2,
WASF1, KRT14, FABP5, GALNT2, INPP1, SPRR1B, SLC20A1, FRRS1, TGM1, KRT16P2, SLC44A5, NRG1, KRT75, SLC7A1, RASSF6, ATRN, MEX3C, INAVA, CRYBG2, VSNL1, ADAM21, MARVELD1, IFNE, SH2D5, SLC38A2,
ITGA3, ITGB8, ADGRL2, FASTKD1, PON2, ELL2, BPGM, SH3RF2, GJB3, ARSJ, SNAI2, SIRPA, MEAK7, RCBTB1, TRNP1, ENDOD1, AMIGO2, KANK4, CLDN1, FHOD3, CAPNS2, ANXA1, FST, LRRC8A, EREG
